Organism: Homo sapiens
Source: Human Phenotype Ontology gene annotations

Genes with this phenotype in their diseases (3):
- KRT1 (keratin 1): Autosomal dominant epidermolytic ichthyosis (ORPHA:312, occasional)
- KRT10 (keratin 10): Autosomal dominant epidermolytic ichthyosis (ORPHA:312, occasional)
- PTEN (phosphatase and tensin homolog): Cowden syndrome (ORPHA:201, very frequent)

Phenotype: Conjunctival hamartoma
A hamartoma (disordered proliferation of mature tissues) of the conjunctiva.
Identifier: HP:0100780
Parent terms: is a Abnormal conjunctiva morphology; is a Hamartoma of the eye
